Organism: Mus musculus
Source: DIANA-TarBase v9

Targets supported by HITS-CLIP (14):
Akap1, Chd7, Ddi2, Ecpas, Iffo2, Klf10, Lfng, Nfkbia, Nufip2, Sik1, Sppl3, Syvn1, Tnrc6a, Ubr2

microRNA: mmu-miR-3089-5p
